# keratan sulfotransferase activity

Organism: Rattus norvegicus
Source: Gene Ontology annotations
Aspect: molecular function
Evidence codes: IBA biological aspect of ancestor; IEA electronic annotation; ISO sequence orthology; ISS sequence or structural similarity

Catalysis of the reaction: 3'-phosphoadenosine 5'-phosphosulfate + keratan = adenosine 3',5'-bisphosphate + keratan 6'-sulfate.

Genes annotated directly (3):
- Chst1 (carbohydrate sulfotransferase 1): enables, IEA; ISS; IBA; ISO
- Chst3 (carbohydrate sulfotransferase 3): enables, IEA; ISS; ISO
- Chst6 (carbohydrate sulfotransferase 6): enables, IBA; ISO

Identifier: GO:0045130
Synonyms: keratan sulfate Gal-6-sulfotransferase activity; keratan sulphotransferase activity
Parent terms: is a proteoglycan sulfotransferase activity
